# cytoplasmic side of nuclear pore (GO:1990876)

Organism: Mus musculus
Source: miEAA, GO Annotations indirect mature

microRNAs (16):
- mmu-let-7a-5p
- mmu-let-7b-5p
- mmu-let-7c-5p
- mmu-let-7d-5p
- mmu-let-7e-5p
- mmu-let-7f-5p
- mmu-let-7g-5p
- mmu-let-7i-5p
- mmu-miR-139-5p
- mmu-miR-1961
- mmu-miR-3082-5p
- mmu-miR-3105-5p
- mmu-miR-5135
- mmu-miR-665-3p
- mmu-miR-671-5p
- mmu-miR-98-5p
